Organism: Homo sapiens
Source: Harmonizome dataset DISEASES Text-mining Gene-Disease Association Evidence Scores 2025
Set type: disease
Association: gene-disease associations from automated text-mining of biomedical literature
Measurement: association by text-mining

Genes (218):
GLA EDARADD EDAR EDA NTRK1 NGF WNT10A CYP4F22 CLDN10 NIPAL4 COG6 PNPLA1 ALPK1 TGM1 STIM1 PRDM12 IKBKG ITPR2 ALOXE3 ALOX12B ABCA12 AQP5 SCN9A ELP1 NGFR
CERS3 FAM111B STIM2 EDA2R BEST2 TSPEAR PAX9 DCD ORAI1 CLDN16 OR6C74 SDR9C7 CLDN19 SPTLC1 ACTRT1 NAGA CHRM3 TP63 GJB6 ITPR1 SULT2B1 ITPR3 UCHL1 MBTPS2 SCN11A
OR4A15 MSX1 WNK1 ST14 GJB2 KIF1A ETFA POLA1 KRT85 RETREG1 KRT1 KRT14 KDF1 SPINK5 ALB NFKBIA FERMT1 COG1 COG5 KRT83 LIPN ANO1 TAC1 ZFHX2 SCN10A
BDNF ORAI2 TIE1 ACE FLG COG8 TNF KRT10 KRT2 TRAF6 VIP SMARCAD1 RPL36A-HNRNPH2 ORAI3 PRSS8 CLDN14 GJB4 SNCA NTRK3 FLG2 TRPV1 COG7 CRLF1 CLDN3 OR51A7
SLC27A4 MPDU1 SMAD9 NTRK2 KRT74 SLC12A2 SRD5A3 SPTLC2 RFC1 KCTD1 CASP14 NTF4 TTR CLDN1 PORCN DNAH8 KREMEN1 PIGL HOXC13 UGCG POMC FURIN KCNE4 COG4 PKP1
NTF3 COG3 CDSN CASQ1 IVL MPLKIP CHUK TIFA CRP CLCA4 RIPK4 AXIN2 CLCA2 IKBKB REN PRKAG2 SCN1A NFKB1 CLCNKB KRT9 TAB2 EVC2 SPRR2A GJB3 INS
AAAS BSND SAMD9 CD8A DOLK CD4 IL1B CLDN7 DBH ADCYAP1R1 RECQL4 DPYSL5 CEACAM5 SNAP29 FOXA1 CFTR CA2 SPRR2B CNNM4 VPS13B CCT5 CLCA1 AMPH IDS LTBP3
ENAM CKMT2 CKMT1B AMBN CKB CKM WDR35 IL6 LTBP2 DSG1 NPPB KCNJ1 ALG2 SLC12A1 LRP6 CST3 PTH IFT122 NDN SARAF BCS1L CLDN2 DSP IGLON5 LGI1
SHD CRACR2A OR7A17 KCNN2 KCNK18 TH ACHE TRPV3 GABBR2 LRSAM1 ALDH3A2 KRT24 CLDN11 SHH DST FOS TFG COG2

Gene list: Hypohidrosis
